Set: MAK
Species: Homo sapiens
Database: Harmonizome dataset Kinase Library Serine Threonine Kinome Atlas
Description: male germ cell-associated kinase. The product of this gene is a serine/threonine protein kinase related to kinases involved in cell cycle regulation. It is expressed almost exclusively in the testis, primarily in germ cells. Studies of the mouse and rat homologs have localized the kinase to the chromosomes during meiosis in spermatogenesis, specifically to the synaptonemal complex that exists while homologous chromosomes are paired. There is, however, a study of the mouse homolog that has identified high levels of expression in developing sensory epithelia so its function may be more generalized. Three transcript variants encoding different isoforms have been found for this gene. [provided by RefSeq, Jul 2011] (NCBI Entrez Gene Database, 4117)
Set type: kinase
Association: substrate-kinase associations from high-thorughput phosphoproteomics data
Measurement: protein phosphorylation by PSPA

Genes (100):
RABGAP1L SYNPO2L NCF2 FILIP1L KHNYN RBM17 DNM3 COL4A2 PCLO TANC2 DDX49 TBX18 MICALL2 PPP1R10 RPUSD1 MKI67 TRA2B IRS2 UNC45A TTN SLBP CBARP PROB1 EPC1 E2F4
ZZZ3 HIVEP2 PIM2 STRN4 LSM11 SH3BP1 ZNF446 ADRB1 ZMYM3 GTF2I SUDS3 CASKIN1 PPM1J PHLDB1 VIRMA FAM178B AMPH PLEKHA4 ZNF777 FLJ22184 CREBZF NHSL1 DNMBP GON7 MRTFA
COL14A1 MPLKIP GATAD2A ZFPL1 PAGR1 SRRM1 SCAF11 SPTBN1 APBA1 MORC2 REV3L ZNF219 WDR7 NFATC4 MAP1S GAS2L1 TBKBP1 ANAPC2 SIPA1 MTX1 UBA6 RASL11A FBXO46 CRACD CASS4
TAF3 MAST2 NUMA1 DGKQ CENPV HIRIP3 FAM110A MAP2K1 WIZ VCY SPEN FBRS SHKBP1 CTAG2 EIF4ENIF1 DAZAP1 PPP1R3D INPP5E COL12A1 SETD1A ASCL2 KIF1C MED9 METTL14 SPEG
